DCT (Homo sapiens): relations recorded in MSigDB transcription factor motif sets

DCT has its expression controlled by ESRRA; FOXA1; FOXO4; GCM1; JUN; LEF1 [PMID 1537333, 1537334, 8306979, 12032083, 12048204, 12753399 and 4 more]; LHX3; MAX; MYC; MYOD1; MYOG; NF1; PITX2; PRRX2; TCF3; TCF4.